GO term: animal organ regeneration
Species: Mus musculus
Database: Gene Ontology annotations
Description: The regrowth of a lost or destroyed animal organ.
Identifier: GO:0031100
Parent terms: is a regeneration; is a animal organ development
Child terms with annotated genes: liver regeneration (37); pancreas regeneration (1)
Aspect: biological process
Evidence codes: IEA electronic annotation; IMP mutant phenotype; ISO sequence orthology; ISS sequence or structural similarity

Genes annotated directly (6):
- Gata1 (GATA binding protein 1): involved in, ISO; IEA
- Gstp1 (glutathione S-transferase, pi 1): involved in, ISS
- Wnt1 (WNT family member 1): involved in, ISO; IEA
- Upf2 (UPF2 regulator of nonsense transcripts homolog (yeast)): acts upstream of or within, IMP PMID:20657840
- Med1 (mediator complex subunit 1): acts upstream of or within, IMP (occurs in liver) PMID:17438330
- Tgfb1 (transforming growth factor, beta 1): involved in, ISO; IEA

Genes annotated directly: involved in, IEA (19):
- Ccna2 (cyclin A2)
- Cad (carbamoyl-phosphate synthetase 2, aspartate transcarbamylase, and dihydroorotase)
- Angpt2 (angiopoietin 2)
- Pdx1 (pancreatic and duodenal homeobox 1)
- Gas6 (growth arrest specific 6)
- mt-Cytb (cytochrome b, mitochondrial)
- Baat (bile acid-Coenzyme A: amino acid N-acyltransferase)
- Bak1 (BCL2-antagonist/killer 1)
- Ccnd1 (cyclin D1)
- Top1 (topoisomerase (DNA) I)
- Ptpru (protein tyrosine phosphatase receptor type U)
- Ccl2 (C-C motif chemokine ligand 2)
- Atic (5-aminoimidazole-4-carboxamide ribonucleotide formyltransferase/IMP cyclohydrolase)
- Adh1 (alcohol dehydrogenase 1 (class I))
- F7 (coagulation factor VII)
- Igf2r (insulin-like growth factor 2 receptor)
- Nr0b2 (nuclear receptor subfamily 0, group B, member 2)
- Phb1 (prohibitin 1)
- Notch1 (notch 1)

Genes annotated directly: involved in, ISO (8):
- Cxcl5 (C-X-C motif chemokine ligand 5)
- Lifr (LIF receptor alpha)
- Cxcl12 (C-X-C motif chemokine ligand 12)
- Apoa2 (apolipoprotein A-II)
- Lif (leukemia inhibitory factor)
- Apoa1 (apolipoprotein A-I)
- Ace (angiotensin I converting enzyme)
- Apoh (apolipoprotein H)

Further genes annotated to more specific terms (35):
- Rap1a (Rap1a member of RAS oncogene family)
- Serpina10 (serine (or cysteine) peptidase inhibitor, clade A (alpha-1 antiproteinase, antitrypsin), member 10)
- Itpr1 (inositol 1,4,5-trisphosphate receptor 1)
- Gli1 (GLI-Kruppel family member GLI1)
- Hmox1 (heme oxygenase 1)
- Csnk2a1 (casein kinase 2, alpha 1 polypeptide)
- Slco1a6 (solute carrier organic anion transporter family, member 1a6)
- Ucp2 (uncoupling protein 2 (mitochondrial, proton carrier))
- Ggt1 (gamma-glutamyltransferase 1)
- Ptch1 (patched 1)
- Il10 (interleukin 10)
- Gli3 (GLI-Kruppel family member GLI3)
- Ezh2 (enhancer of zeste 2 polycomb repressive complex 2 subunit)
- Aurka (aurora kinase A)
- Egfr (epidermal growth factor receptor)
- Gfer (growth factor, augmenter of liver regeneration)
- Ca3 (carbonic anhydrase 3)
- Sulf2 (sulfatase 2)
- Ezh1 (enhancer of zeste 1 polycomb repressive complex 2 subunit)
- Cebpb (CCAAT/enhancer binding protein beta)
- Cpt1a (carnitine palmitoyltransferase 1a, liver)
- Slc7a5 (solute carrier family 7 (cationic amino acid transporter, y+ system), member 5)
- Vtn (vitronectin)
- Srsf5 (serine and arginine-rich splicing factor 5)
- Reg1 (regenerating islet-derived 1)
- Slc22a5 (solute carrier family 22 (organic cation transporter), member 5)
- Pcna (proliferating cell nuclear antigen)
- Il6 (interleukin 6)
- Cldn1 (claudin 1)
- Tat (tyrosine aminotransferase)
- Ihh (Indian hedgehog)
- Slc22a4 (solute carrier family 22 (organic cation transporter), member 4)
- Rps15 (ribosomal protein S15)
- Rpl32 (ribosomal protein L32)
- Pnpt1 (polyribonucleotide nucleotidyltransferase 1)
